positive regulation of protein localization to plasma membrane (GO:1903078)
Rattus norvegicus, miEAA, GO Annotations indirect mature

microRNAs (2):
rno-miR-124-3p, rno-miR-29b-3p
